Organism: Homo sapiens
Source: miEAA, NPInter mature

microRNAs (6):
hsa-miR-185-3p, hsa-miR-488-3p, hsa-miR-513a-3p, hsa-miR-1278, hsa-miR-298, hsa-miR-183-3p

microRNA set: PDE8A
